Organism: Rattus norvegicus
Source: Rat Genome Database disease ontology annotations
Evidence codes: IMP mutant phenotype; ISO sequence orthology

Genes annotated directly (2):
- Prep (prolyl endopeptidase): ISO from CTD PMID:18318186
- Ptgs2 (prostaglandin-endoperoxide synthase 2): IMP PMID:18523723

Disease: retrograde amnesia
An amnestic disorder that involves a loss of one's pre-existing memories to conscious recollection.
Identifier: DOID:4543
Synonyms: Pre-Ictal Amnesia; pre-ictal amnesias; Pre Ictal Memory Loss; Pre-Ictal Memory Losses; Retrograde Amnesias; Retrograde Memory Loss
Parent terms: is a amnestic disorder
